# lysophospholipid acyltransferase activity (GO:0071617)

Organism: Homo sapiens
Source: miEAA, GO Annotations indirect mature

microRNAs (73):
hsa-miR-6731-5p, hsa-miR-484, hsa-miR-5695, hsa-miR-519d-3p, hsa-miR-8085, hsa-miR-20a-5p, hsa-miR-3714, hsa-miR-6871-5p, hsa-miR-185-5p, hsa-miR-3689a-5p, hsa-miR-939-5p, hsa-miR-4720-3p, hsa-miR-155-5p, hsa-miR-3689f, hsa-miR-8076, hsa-miR-4327, hsa-miR-19b-3p, hsa-miR-6847-5p, hsa-miR-93-5p, hsa-miR-4723-5p, hsa-miR-5698, hsa-miR-98-5p, hsa-miR-6870-5p, hsa-miR-892b, hsa-miR-4665-5p,
hsa-miR-328-3p, hsa-miR-17-5p, hsa-miR-5089-5p, hsa-miR-1343-5p, hsa-miR-625-5p, hsa-miR-4644, hsa-miR-664a-5p, hsa-miR-181a-5p, hsa-miR-3175, hsa-miR-6825-5p, hsa-miR-4501, hsa-miR-3679-3p, hsa-miR-7111-5p, hsa-miR-519e-5p, hsa-miR-6885-3p, hsa-miR-6763-5p, hsa-miR-5011-3p, hsa-miR-3150a-3p, hsa-miR-5010-5p, hsa-miR-3689b-5p, hsa-miR-3613-3p, hsa-miR-4804-3p, hsa-miR-193b-3p, hsa-miR-124-3p, hsa-miR-130b-3p,
hsa-miR-6826-3p, hsa-miR-5586-3p, hsa-miR-506-3p, hsa-miR-874-5p, hsa-miR-6069, hsa-miR-561-3p, hsa-miR-21-5p, hsa-miR-6756-3p, hsa-miR-3127-3p, hsa-miR-4794, hsa-miR-198, hsa-miR-3689e, hsa-miR-4306, hsa-miR-515-5p, hsa-let-7b-5p, hsa-miR-519d-5p, hsa-miR-4525, hsa-miR-106b-5p, hsa-miR-20b-5p, hsa-miR-4257, hsa-miR-3910, hsa-miR-615-3p, hsa-miR-1275
